anterograde axonal transport of mitochondrion (GO:0098957)
Mus musculus, miEAA, GO Annotations indirect mature

microRNAs (19):
mmu-miR-136-5p mmu-miR-149-5p mmu-miR-15a-5p mmu-miR-181a-5p mmu-miR-26a-5p mmu-miR-342-3p mmu-miR-344d-3p mmu-miR-344e-3p mmu-miR-3473b mmu-miR-377-3p mmu-miR-381-3p mmu-miR-410-3p mmu-miR-466l-3p mmu-miR-539-3p mmu-miR-669f-3p mmu-miR-758-3p mmu-miR-762 mmu-miR-7b-5p mmu-miR-879-5p
